# Cerebral dysmyelination

Organism: Homo sapiens
Source: DisGeNET, all sources
Class: Finding

Score 0.1 to 0.3 (17):
ERCC2, ERCC3, GTF2E2, HSD17B4, SH2D1A, PEX6, PLP1, PSAP, SOX10, RNF113A, PEX11B, ADGRG1, STAG2, PHGDH, MCOLN1, MPLKIP, GTF2H5

UMLS: C1854885
